actin filament severing
Canis lupus familiaris, Gene Ontology annotations

The process in which an actin filament is broken down into smaller filaments.

Identifier: GO:0051014
Synonyms: F-actin severing
Parent terms: is a actin filament-based process
Child terms with annotated genes: actin filament debranching (2)
Aspect: biological process
Evidence codes: IBA biological aspect of ancestor; IEA electronic annotation

Genes annotated directly: involved in, IBA (8):
A0A8I3PSU8 A0A8I3RZD0 CFL2 LOC102154266 DSTN A0A8I3PC87 LOC102153978 A0A8I3NVG1

Genes annotated directly: involved in, IEA (4):
- CAPG (capping actin protein, gelsolin like)
- FMNL1 (formin like 1)
- GSN (gelsolin)
- VILL (villin like)

Genes annotated directly: involved in, IBA; IEA (5):
AVIL, FLII, SCIN, SVIL, VIL1

Further genes annotated to more specific terms (2):
- GMFB (glia maturation factor beta)
- GMFG (glia maturation factor gamma)
